microRNA set: NONHSAG016927
Species: Homo sapiens
Database: miEAA, NPInter mature

microRNAs (22):
hsa-miR-539-3p, hsa-miR-377-3p, hsa-miR-374b-3p, hsa-miR-6884-5p, hsa-miR-130b-3p, hsa-miR-342-3p, hsa-miR-200b-5p, hsa-miR-365b-3p, hsa-miR-429, hsa-miR-204-3p, hsa-miR-374a-3p, hsa-miR-200c-3p, hsa-miR-4295, hsa-miR-365a-3p, hsa-miR-152-3p, hsa-miR-301b-3p, hsa-miR-130a-3p, hsa-miR-454-3p, hsa-miR-485-3p, hsa-miR-3666, hsa-miR-301a-3p, hsa-miR-874-3p
